# respiratory chain complex II (succinate dehydrogenase)

Organism: Caenorhabditis elegans
Source: Gene Ontology annotations
Aspect: cellular component
Evidence codes: IBA biological aspect of ancestor; ISS sequence or structural similarity

A part of the respiratory chain, containing the four polypeptide subunits of succinate dehydrogenase, flavin-adenine dinucleotide and iron-sulfur. Catalyzes the oxidation of succinate by ubiquinone. Connects the TCA cycle with the respiratory chain.

Genes annotated directly (5):
- mev-1 (Succinate dehydrogenase cytochrome b560 subunit, mitochondrial): part of, ISS; IBA; ISS PMID:9716135
- sdha-1 (Succinate dehydrogenase): part of, IBA
- sdha-2 (Succinate dehydrogenase): part of, IBA
- sdhb-1 (Succinate dehydrogenase): part of, ISS
- sdhd-1 (Putative succinate dehydrogenase): part of, ISS; IBA

Identifier: GO:0045273
Parent terms: is a membrane protein complex; is a respiratory chain complex; is a oxidoreductase complex
